Relations of Homo sapiens MTNR1A in curated interaction databases, through Pathway Commons

MTNR1A interacts with ABHD14B (IntAct/BioGRID) [PMID 26514267]; ACTB (IntAct/BioGRID) [PMID 26514267]; ACTN1 (IntAct/BioGRID) [PMID 26514267]; AMOTL2 (IntAct/BioGRID) [PMID 26514267]; ANKRD12 (IntAct/BioGRID) [PMID 26514267]; ARHGAP28 (IntAct) [PMID 26514267]; ASAP3 (IntAct/BioGRID) [PMID 26514267]; ASCL1 (IntAct/BioGRID) [PMID 26514267]; ATIC (IntAct/BioGRID) [PMID 26514267]; ATP5MC3 (BioGRID) [PMID 26514267]; BAG6 (IntAct/BioGRID) [PMID 26514267]; BAZ1A (IntAct/BioGRID) [PMID 26514267]; BAZ1B (IntAct/BioGRID) [PMID 26514267]; C10orf90 (IntAct/BioGRID) [PMID 26514267]; CACNA1B (IntAct/BioGRID) [PMID 26514267]; CALR (IntAct/BioGRID/HPRD) [PMID 17215244, 26514267, 28298427]; CAND1 (IntAct/BioGRID) [PMID 26514267]; CANX (IntAct/BioGRID/HPRD) [PMID 17215244, 26514267]; CCDC167 (IntAct/BioGRID) [PMID 26514267]; CD99 (IntAct/BioGRID) [PMID 26514267]; CHD4 (IntAct/BioGRID) [PMID 26514267]; CIAO2B (IntAct/BioGRID) [PMID 26514267]; CIT (IntAct/BioGRID) [PMID 26514267]; CLASP1 (IntAct/BioGRID) [PMID 26514267]; CMIP (IntAct/BioGRID) [PMID 26514267].
MTNR1A interacts with CNP (IntAct/BioGRID/HPRD) [PMID 17215244, 26514267]; COG1 (IntAct/BioGRID) [PMID 26514267]; COL9A2 (IntAct/BioGRID) [PMID 26514267]; COMT (IntAct/BioGRID) [PMID 26514267]; COX11 (IntAct/BioGRID) [PMID 26514267]; CTNNA1 (IntAct/BioGRID) [PMID 26514267]; CTPS2 (IntAct/BioGRID) [PMID 26514267]; CUL3 (IntAct/BioGRID) [PMID 26514267]; CUL7 (IntAct/BioGRID) [PMID 26514267]; CYP27C1 (IntAct/BioGRID) [PMID 26514267]; CYSRT1 (IntAct/BioGRID) [PMID 32296183]; DDHD2 (IntAct/BioGRID) [PMID 26514267]; DDX52 (IntAct/BioGRID) [PMID 26514267]; DPM1 (HPRD) [PMID 17215244]; ECE1 (IntAct/BioGRID) [PMID 26514267]; ECE2 (IntAct/BioGRID) [PMID 26514267]; EEF1AKMT4 (IntAct/BioGRID) [PMID 26514267]; EEF1AKMT4-ECE2 (IntAct/BioGRID) [PMID 26514267]; EEF1G (IntAct/BioGRID/HPRD) [PMID 17215244, 26514267]; EMC7 (IntAct/BioGRID) [PMID 26514267]; EMD (IntAct/BioGRID) [PMID 26514267]; ENO2 (IntAct/BioGRID) [PMID 26514267]; EPS15 (IntAct/BioGRID) [PMID 26514267]; ERP29 (BioGRID) [PMID 26514267]; EXOC1 (IntAct/BioGRID) [PMID 26514267].
MTNR1A interacts with F8A1 (IntAct/BioGRID) [PMID 26514267]; F8A2 (IntAct/BioGRID) [PMID 26514267]; F8A3 (IntAct/BioGRID) [PMID 26514267]; FAM241B (IntAct/BioGRID) [PMID 26514267]; FDXR (BioGRID) [PMID 26514267]; FLNA (IntAct/BioGRID/HPRD) [PMID 17215244, 26514267]; FN1 (IntAct/BioGRID) [PMID 26514267]; FSTL1 (IntAct/BioGRID) [PMID 26514267]; GALNS (IntAct/BioGRID) [PMID 26514267]; GAPDH (IntAct/BioGRID) [PMID 26514267]; GATAD2B (IntAct/BioGRID) [PMID 26514267]; GBA2 (IntAct/BioGRID) [PMID 26514267]; GEMIN2 (IntAct/BioGRID) [PMID 26514267]; GFPT2 (IntAct/BioGRID) [PMID 26514267]; GNA11 (BioGRID/HPRD) [PMID 10598579]; GNA13 (HPRD) [PMID 10598579]; GNAI1 (IntAct/BioGRID/HPRD) [PMID 17215244, 26514267]; GNAI2 (IntAct/BioGRID/HPRD) [PMID 10598579, 17215244, 26514267]; GNAI3 (IntAct/BioGRID/HPRD) [PMID 10598579, 17215244, 26514267]; GNB1 (IntAct/BioGRID/HPRD) [PMID 17215244, 26514267]; GNB4 (IntAct/BioGRID/HPRD) [PMID 17215244, 26514267]; GPR50 (BioGRID/HPRD) [PMID 16778767]; H2AC6 (IntAct/BioGRID) [PMID 26514267]; HDAC10 (IntAct/BioGRID) [PMID 26514267]; HIVEP2 (IntAct/BioGRID) [PMID 26514267].
MTNR1A interacts with HMGN2 (IntAct/BioGRID) [PMID 26514267]; HMOX2 (IntAct/BioGRID) [PMID 26514267]; HNRNPA0 (IntAct/BioGRID/HPRD) [PMID 17215244, 26514267]; HNRNPH1 (IntAct/BioGRID) [PMID 26514267]; HSPA5 (IntAct/BioGRID/HPRD) [PMID 17215244, 26514267]; HTR2C (IntAct) [PMID 25770211]; IPO9 (IntAct/BioGRID) [PMID 26514267]; IRS4 (IntAct/BioGRID/HPRD) [PMID 17215244, 26514267]; ITPR3 (IntAct/BioGRID) [PMID 26514267]; KLHL12 (IntAct/BioGRID) [PMID 26514267]; KLHL20 (IntAct/BioGRID) [PMID 26514267]; KLHL5 (BioGRID) [PMID 26514267]; KPNB1 (IntAct/BioGRID) [PMID 26514267]; KRTAP1-3 (IntAct/BioGRID) [PMID 32296183]; LAPTM4A (IntAct/BioGRID) [PMID 26514267]; LIPE (IntAct/BioGRID) [PMID 26514267]; LPP (IntAct/BioGRID) [PMID 26514267]; LRP3 (IntAct/BioGRID) [PMID 26514267]; LRRC59 (IntAct/BioGRID/HPRD) [PMID 17215244, 26514267]; MAMLD1 (IntAct/BioGRID) [PMID 26514267]; MCC (IntAct/BioGRID) [PMID 26514267]; MESD (IntAct/BioGRID) [PMID 26514267]; MMP2 (IntAct/BioGRID) [PMID 26514267]; MMS19 (IntAct/BioGRID) [PMID 26514267]; MPDZ (IntAct/BioGRID) [PMID 26514267].
MTNR1A interacts with MTNR1B (BIND/IntAct/HPRD) [PMID 15266022, 20859254]; MYO9A (IntAct/BioGRID) [PMID 26514267]; NAP1L1 (IntAct/BioGRID) [PMID 26514267]; NAP1L4 (IntAct/BioGRID) [PMID 26514267]; NAP1L5 (IntAct/BioGRID) [PMID 26514267]; NASP (IntAct/BioGRID) [PMID 26514267]; PAXIP1 (IntAct/BioGRID) [PMID 26514267]; PCDHB10 (IntAct/BioGRID) [PMID 26514267]; PDIA6 (IntAct/BioGRID/HPRD) [PMID 17215244, 26514267]; PEX14 (IntAct/BioGRID) [PMID 26514267]; PGRMC1 (IntAct/BioGRID/HPRD) [PMID 17215244, 26514267]; PKD1L2 (IntAct/BioGRID) [PMID 26514267]; PPP2CB (BioGRID) [PMID 18448421, 26514267]; PPP2R3C (IntAct/BioGRID) [PMID 26514267]; PRELID1 (IntAct/BioGRID) [PMID 26514267]; PSMD2 (IntAct/BioGRID) [PMID 26514267]; PSME4 (IntAct/BioGRID) [PMID 26514267]; PTPN13 (IntAct/BioGRID) [PMID 26514267]; PTPRD (IntAct/BioGRID) [PMID 26514267]; PTX3 (IntAct/BioGRID) [PMID 26514267]; RAB10 (IntAct/BioGRID/HPRD) [PMID 17215244, 26514267]; RAC1 (IntAct/BioGRID/HPRD) [PMID 17215244, 26514267]; RACK1 (IntAct/BioGRID) [PMID 26514267]; RAP1A (IntAct/BioGRID/HPRD) [PMID 17215244, 26514267]; RBM39 (IntAct/BioGRID) [PMID 26514267].
MTNR1A interacts with RGS12 (IntAct/BioGRID) [PMID 26514267]; RGS20 (IntAct) [PMID 20859254]; RNF2 (IntAct/BioGRID) [PMID 26514267]; RNF41 (IntAct/BioGRID) [PMID 26514267]; RPL3 (BioGRID) [PMID 26514267]; RTRAF (IntAct/BioGRID) [PMID 26514267]; SLC2A3 (IntAct/BioGRID) [PMID 26514267]; SLC30A1 (IntAct/BioGRID) [PMID 26514267]; SLC6A3 (IntAct/BioGRID) [PMID 26514267]; SLIT1 (IntAct/BioGRID) [PMID 26514267]; SNAP25 (IntAct/BioGRID) [PMID 26514267]; SNAPIN (IntAct/BioGRID) [PMID 26514267]; SOX11 (IntAct/BioGRID) [PMID 26514267]; SRI (IntAct/BioGRID) [PMID 26514267]; STXBP1 (IntAct/BioGRID) [PMID 26514267]; SUCLA2 (IntAct/BioGRID) [PMID 26514267]; SURF4 (IntAct/BioGRID) [PMID 26514267]; SVBP (IntAct) [PMID 26514267]; SVEP1 (IntAct/BioGRID) [PMID 26514267]; TLN1 (IntAct/BioGRID) [PMID 26514267]; TM9SF1 (IntAct/BioGRID) [PMID 26514267]; TMEM14A (IntAct/BioGRID) [PMID 26514267]; TMEM230 (IntAct/BioGRID) [PMID 26514267]; TMEM33 (IntAct/BioGRID/HPRD) [PMID 17215244, 26514267, 28298427]; TMX2 (IntAct/BioGRID) [PMID 26514267].
MTNR1A interacts with TPP2 (IntAct/BioGRID) [PMID 26514267]; TRIP12 (IntAct/BioGRID) [PMID 26514267]; TUBA4A (IntAct/BioGRID) [PMID 26514267]; TUBB (IntAct/BioGRID) [PMID 26514267]; TVP23B (IntAct/BioGRID) [PMID 26514267]; UBA1 (IntAct/BioGRID) [PMID 26514267]; UBAP2L (IntAct/BioGRID) [PMID 26514267]; UBQLN1 (IntAct/BioGRID) [PMID 26514267]; UBR4 (IntAct/BioGRID) [PMID 26514267]; USP28 (IntAct/BioGRID) [PMID 26514267]; USP32 (IntAct/BioGRID) [PMID 26514267]; USP34 (IntAct/BioGRID) [PMID 26514267]; VAPB (IntAct/BioGRID/HPRD) [PMID 17215244, 26514267]; VARS1 (IntAct/BioGRID) [PMID 26514267]; WAPL (IntAct/BioGRID) [PMID 26514267]; WASHC4 (IntAct/BioGRID) [PMID 26514267]; YWHAB (IntAct/BioGRID) [PMID 26514267]; YWHAZ (IntAct/BioGRID) [PMID 26514267]; ZC3H11A (IntAct/BioGRID) [PMID 26514267]; ZDHHC16 (IntAct/BioGRID) [PMID 26514267]; ZNF350 (IntAct) [PMID 26514267]; ZNF460 (IntAct/BioGRID) [PMID 26514267].
MTNR1A is in a complex with GNAI1 (CORUM) [PMID 20859254]; MTNR1B (CORUM) [PMID 15266022, 20859254]; RGS20 (CORUM) [PMID 20859254].